Organism: Homo sapiens
Source: HGNC gene groups

Members (2):
- F5 (coagulation factor V)
- F8 (coagulation factor VIII)

Further genes annotated to more specific terms (3):
CP HEPH HEPHL1

Gene group: Multicopper oxidase family
References: PMID:23516668.
Identifier: HGNC group 3428
Parent terms: subgroup of Cupredoxin superfamily
Child terms with annotated genes: Multicopper ferroxidase family (3)
